# Prognostic Stage III Breast Cancer AJCC v8

Organism: Homo sapiens
Source: DisGeNET, all sources
Class: Neoplastic Process

Score below 0.1, mostly text-mined (12):
- BRCA1 (BRCA1 DNA repair associated)
- TP53 (tumor protein p53)
- CHEK2 (checkpoint kinase 2)
- BCL2 (BCL2 apoptosis regulator)
- BRCA2 (BRCA2 DNA repair associated)
- CYP19A1 (cytochrome P450 family 19 subfamily A member 1)
- ERBB2 (erb-b2 receptor tyrosine kinase 2)
- MDM2 (MDM2 proto-oncogene)
- MT-CO2 (mitochondrially encoded cytochrome c oxidase II)
- PGR (progesterone receptor)
- TARBP2 (TARBP2 subunit of RISC loading complex)
- SMUG1 (single-strand-selective monofunctional uracil-DNA glycosylase 1)

UMLS: C4528588
